Organism: Homo sapiens
Source: Harmonizome dataset Klijn et al., Nat. Biotechnol., 2015 Cell Line Gene Expression Profiles
Set type: cell line
Association: gene-cell line associations by differential expression of gene across cell lines
Measurement: gene expression by RNA-seq

High expression (780):
SEC14L2, IFITM10, CDH4, SH3GL1, TMEM59L, RGS3, NEK10, KIF18B, MICAL3, PTAR1, PLPPR2, ARRDC1-AS1, PSD3, SNAPC2, IER5L, DEPP1, PCDHB9, LOC100133039, DDA1, SLC4A7, ECE1, TRIM14, KLHL26, ATG9A, VGLL4,
FKBP8, SMC5, SAMD14, GOLGA2, SLC27A1, KCTD9, IFFO2, PCDHB10, NFIX, TIAM1, MNMIP1, PLOD1, FBXO32, TACC1, FMNL2, SPOCK2, HCN2, NRBP2, MIR5047, MIR639, FGFRL1, RAPH1, FAM168A, TGFA, GEM,
CSNK1G2, PCDHGC3, ZBTB20, GNAQ, CDK20, KXD1, SLC2A12, LTBP3, NCKIPSD, SCRN2, SLC6A6, FBLN1, TMEM240, NPB, ARID3C, PCDHGB7, XYLT2, SMC5-DT, SOX9, PCDHGC5, C22orf23, PCDHGA5, PCDHB14, PCDHGB2, SLC16A3,
PCDHGB3, PCDHGC4, ANAPC2, CBLB, SH3BP2, POFUT4, LOC100288123, FHIP2B, ARHGEF10, GOLGA1, AOPEP, LCTL, KIF7, PCDHGA6, TKT, AMIGO3, SGCB, PLXNB3, PCDHGA4, PCDHGB1, PRMT2, PCDHGA1, NKIRAS2, ABL1, PCDHGB6,
PCDHGA3, PCDHGA8, LRIG3, PIN4P1, PCDHGA10, PCDHGA9, ROBO3, PCDHGA7, PCDHGA2, PCDHGB4, RNF145, PMEPA1, MIR210HG, COX7A1, LOC100507131, DPYD, PRKCA, FRMD5, BICD1, PCDHGA12, CILK1, SLC4A3, SYNM, TECR, PCDHGA11,
LAMB2, SYDE1, ZNF880, PCDHGB5, TRAM2, ABHD17A, SEC22C, APP, CEND1, PLCB1, PRSS12, COL5A1, HEMK1, ARHGEF37, ZNF395, COPZ2, ROBO1, MXRA7, NGEF, GNRH1, COLGALT1, IP6K1, PHF19, SLC26A6, FER1L5,
ZNF699, PEAK1, MAPKAP1, C3orf18, ADAT3, FKBP15, LONP2, BRD3OS, R3HCC1, MAN1B1, BOC, ARLN, SCARA3, PHPT1, BEGAIN, TRIM32, BTBD19, CD99, TTC23, TTC28, TMUB2, UPF1, ZER1, PTGFRN, RNF4,
LOC646471, NACC2, ENTPD4, CCDC9B, CARD19, JUN, SLC22A23, MT-TL2, TMEM175, CFAP410, CHST3, RARB, BNIP3L, CEMIP2, LNPK, PER3, NCS1, C8orf58, PIANP, YJU2B, MLLT1, TTLL7, URM1, CALHM2, MEGF9,
FEZ1, CACNA1A, NKX3-1, NDUFB7, NISCH, NUDT16, ZNF436-AS1, MT-TS2, ZNF512B, TEX2, IGFBP2, MAP3K6, SEMA3C, DCAKD, REXO1, ELOF1, DYNC2I2, FZR1, SRP14, EDF1, CPT1C, MAP1S, SLC7A11-AS1, SLC7A11, ZNF439,
FAAP100, LOC730101, PGPEP1, GPSM1, INAFM2, SMAD3, PEDS1, PKN1, ANKRD52, MAP4, TOM1L2, INPP5E, KIRREL3, GBE1, RC3H2, SMIM3, UBA7, TMEM200B, KANK2, UNC45A, PFKL, SH3PXD2B, LOC646903, C1QL1, FZD6,
ATG7, CHN1, LINC00342, ANXA1, ZNF653, AJM1, PRKACA, TNC, DPYSL2, GOSR2, ABCA2, CRLF1, MAGI3, SLC25A37, SPEG, GNAI2, SERAC1, MIR4321, SURF4, STK17A, SIN3B, STX16-NPEPL1, MAMDC4, CCNH, RABL3,
AGPS, MRC2, EFTUD2, CUEDC1, SYT11, SCD5, UBXN6, SEPTIN5, TNFSF12, ZFAND5, PKD2, CERCAM, FBN1, SEPTIN9, EVA1B, GRB10, ZMIZ1, QRICH2, DOCK5, CDCA2, NPEPL1, SORBS3, HAUS8, PLPP1, SEPT5-GP1BB,
CRTC1, SPOUT1, SELENON, SLC12A4, OGFOD3, ZNF367, ZBTB17, PIPOX, MIR4793, MYO9B, NES, FGFR1, ANKRD36C, CLMP, CROCCP3, SRRM3, LOC642852, SESN3, TEN1, TMEM250, HYCC1, PRICKLE2, COL12A1, INKA2, BSDC1,
PPM1M, SH3BGR, SPDL1, SPOCK1, NIM1K, CBR3, ADM, GPR107, SPAG4, ISCA1, SLC26A10P, EVI5L, AKIRIN2, ABHD8, FOXC1, PFKFB3, BAP1, MGAT5B, NFIC, MIR3064, NAPEPLD, AMH, NF2, DHPS, ENDOD1,
PGAM1, ERCC6L2, BORCS8, ZNF791, TEN1-CDK3, COL6A1, CTSO, PLCD1, PAK6, HEY1, TADA3, TRIR, TNPO2, COL6A2, LRRFIP2, TECPR2, GXYLT2, SSNA1, CELSR3, CHMP7, ZBTB47, DLG1-AS1, ADARB1, ATXN1, CCDC80,
LOC155060, SPACA6, CRAT, MIRLET7BHG, SCNN1D, PGM5P2, SP2, MAP7D1, MAU2, ENG, ST6GALNAC6, APBA1, ARID5B, TSPAN9, OBSL1, SPHK1, ALAD, CAPS, CALD1, MT-TH, B4GALNT1, SLC25A18, SCHIP1, MSANTD3, IQCJ-SCHIP1,
THBS1, HOMER2, SMIM7, ERCC6L2-AS1, TMEM115, PDLIM2, NFE2L1, ANXA2P2, NR2F1, CSF1, IGFBP3, GPAT3, C21orf58, LRRC8A, DENND5A, P2RX6, PHF2, PPP1R9B, FPGS, SH3BP4, INVS, LOC100130172, NACC1, ST3GAL1, MAP3K4,
PGD, HIVEP3, NTMT1, FOSL2, FBXL16, ADPRS, SRSF4, DENND2B, LOXL3, ABCB6, DCTN3, ARL10, MIR637, CHSY1, NDRG1, ABTB1, VMAC, CCDC71, IGFBP7, NELFB, NDOR1, LOXL2, MDGA1, ZNF658, ROM1,
MYLK, WIZ, LARP6, MYLK-AS1, EPS8, ANKRD36B, CIART, DZIP1L, LYPD1, WWTR1, CNP, POFUT2, LOC100507156, BPGM, DPYSL3, ZCCHC17, GLIS3, DAB2IP, PRR7-AS1, SPARC, POMT1, OPA3, EXTL3, DMWD, DOLPP1,
RHOC, ZNF69, PRRT3, GPC1, BHLHE40, RAB11B-AS1, TOR1A, PLEKHA2, IL17RC, MAPK7, ANKRD36, MATN1, SNX1, DAPK2, DMPK, RFTN2, C2CD2, GSN, LZTR1, CACNA1C, DCDC2B, GAD1, TCEA2, CNN3, UAP1L1,
ZNF625-ZNF20, MALT1, ZDHHC12, SPOCD1, ANO8, CASKIN2, WDR1, PARP3, ITFG1, BMP1, HYAL3, PRR5L, IDNK, PDZD4, GET3, TCN2, GPR39, TREX1, CDC42BPA, SPC24, DIXDC1, PRR7, SHROOM1, TEF, VAV2,
NR3C2, SNX21, GPR62, SHOX2, LOC100507577, PGAM2, MIR4442, TSSK3, TANC1, PHF13, TEKTIP1, PGF, MGLL, NQO1, MBD3, PBK, DLG1, LRP1, SLC35E1, ULK1, RFNG, ITGB8, SYNJ2, CIRBP, ZNF358,
TMEM161B-DT, COQ4, DHFR, RDX, LRRN4CL, PFN2, ADGRE5, ANK1, TRIB2, PCBP4, APC2, ZNF441, SLC34A3, ACVR2A, SGSH, AFAP1, PPFIA4, TMEM161B, MTFR1L, PABIR1, SASH1, ELL, AHDC1, NID2, IRS2,
MIR1909, IFT122, CAMK2D, ARFRP1, STOML1, CSRP2, C19orf44, MTCL1, DUSP7, COL18A1, REEP2, SEPTIN4, ZNF436, TMEM203, PEX14, RAB36, NPDC1, SAP30BP, MAP1B, PKNOX1, GYS1, CCDC124, ECM1, DPY19L2P2, ARAP3,
LOC100130331, BRD4, DIP2A, SCAND2P, KLF7, DNAJB2, MAPRE3, DGCR8, SLC39A13, SUGP1, GPR146, MORF4L1, USP32, PFKFB4, GNA11, PYROXD2, HEG1, MOB3C, MIR23AHG, EXOG, DNAJB1, PCGF3, H3-5, ABI3BP, CELSR2,
EIF4E2, OAZ2, KIAA2013, CHMP6, RPTOR, GLE1, RXRA, BTBD2, KLHL21, SMAD6, PAPPA, LRIG1, DIPK1A, ZBTB4, ZBED1, EFNB2, LCAT, PIN1, RAD23A, RBSN, PIK3R2, CLASP1, CC2D1B, TMCC1, PI4KB,
VPS13A-AS1, FKTN, PLXND1, SERINC4, C9orf40, SH3BP5, NUDT18, E2F1, SFXN5, SLC35E4, GMPR, SLC6A8, APC, C1orf198, ITGB5, ITPR1, TCF7, WDR83, SYNC, LOC143666, DNAJC25-GNG10, TP73, KDM4B, SETD4, ZNF426,
CBR3-AS1, LOC100128105, LMCD1, RNF114, ASB6, TSHZ1, APLP1, ZNF414, RCAN1, TRAPPC3, TMEM67, NIPAL3, PIGG, PARP10, EXOC7, SNX11, ASB1, CYTH2, PCYT1A, ARRDC3, BNIP3, TLE4, TWF2, FREY1, ZBTB43,
CP, CTSD, C19orf53, CCAR2, USP20, FLJ32255, CCDC14, SLIT2, TTYH3, ODF2, LOC100129034, FUBP3, DUBR, PHRF1, CLDN20, TUBA1A, GAPVD1, PLOD2, GATD1, TNKS, PMP22, FAM114A1, ZACN, UCKL1-AS1, TFAP2C,
DOCK7, BAIAP2-DT, ZSWIM4, PLXNA3, CDK5RAP3, CORO2A, CRYZL1, ZNF333, CHST14, SIM2, ENAH, GRIP2, PRPSAP1, CCDC159, PPP1R12A, CLIP3, COL5A2, KIF13B, CDK5RAP2, LOC100286925, LOX, MFSD12, TIPARP-AS1, FBXW2, NIBAN2,
WHAMM, AK4, PPP2R5B, ENO1, EPS15L1, FOXP1, ZNF136, CDK6, STARD9, NACAD, TCF4, DPP8, SSBP4, BABAM1, MIR3618, RNF224, SLC38A10, MGARP, MIER2, CTSZ, SEPTIN11, FYCO1, FER1L4, REX1BD, CHIC2,
SPRED3, CCN2, CRELD1, BST2, RBM5-AS1

Low expression (794):
PTPN4, NDUFA10, FOXRED2, EIF3K, SUGT1P3, STK38L, ANAPC10, ZNF518A, MED14, PRICKLE3, ABCE1, PQBP1, GPKOW, SETD9, SRPK1, PIGH, RDH13, STEEP1, MTIF2, DDX3X, UXT, TMEM170A, UBE2D1, GALT, VRK2,
NMRAL1, RIOX1, C3orf52, IMMT, GPI, HEATR4, GFM2, SLC25A33, CS, NDUFB11, MAP1LC3B2, TIMM17B, LOC100134091, ALG1, GOT2, RLIG1, LOC145783, LOC389906, QNG1, SUPV3L1, TLCD1, ZNF695, EEF2KMT, PTPN3, POLR1C,
CLCN5, RAB11FIP1, FUNDC1, THUMPD2, LOC100049716, NFYC, FARS2, CCT4, MRPS30, MLXIP, ISCU, SLC4A9, SPAST, TAB3, PLCG2, PDCD2L, UXT-AS1, JADE3, ZBTB39, CCDC91, TBC1D15, GSPT1, DARS2, MRPS35, CCT3,
UTP25, USP27X, ABHD1, RPL23P8, ZP3, SLC35A2, RPS6KL1, NFATC3, SIGIRR, SYN1, FANCL, COQ3, GPR19, ZNF329, NDUFAF4, VPS33A, UBA1, SPDYA, DKC1, PPP3R1, UCK2, ZMYND8, THAP12, ACTRT3, TES,
ACP7, TRIM27, MYBPC2, PPTC7, LRPPRC, ECT2L, CCDC120, RCL1, H2AJ, PRXL2A, LOC100132352, IST1, SLC39A4, CPPED1, RP2, RUMY1, B3GNT2, MIR3658, KDM6A, B4GALT3, USP9X, CCDC22, RABIF, BRAP, PDP2,
HMOX2, CDK8, RPIA, NKRF, OTUD5, SUV39H1, SERPINF2, LOC642236, KCND1, KICS2, NIPAL2, ARID4A, NAXE, ARAP2, RPL22, TESMIN, BAIAP3, TMEM260, PCLO, ZCCHC8, DNAAF2, MRPL45, UBE3D, ATP8A1, RNF19B,
SBNO1, PNPT1, NOL10, SLC30A6, KRAS, TNFRSF11A, OTUD4, LINC02901, CNST, PIGW, PCBP2, FBXO31, CACNA1I, CCNB1IP1, LSM2, EBP, MCUR1, CASP10, LINC00910, ALDH9A1, EML4, TPK1, SNRPC, TRAP1, ABCG5,
TFB2M, OSBPL9, UTP14A, ADCY7, TMEM216, GTF3C6, FRG1BP, LCLAT1, NUP133, VAC14-AS1, RSL1D1, UQCC6, CFD, AIFM1, HEATR1, TRMT61B, LNX2, GXYLT1, MAP1LC3B, POC1B, VMA22, SPRTN, SLC19A2, HP11026, RBMX2,
POLR3B, DYM, NFXL1, MIA2, XPO5, VAC14, ZNF41, PLD6, CSNK2A2, CXorf38, MAPKAPK5, TFAP4, COP1, NSDHL, HHEX, SDHAF3, CWF19L1, AP1AR, ADGRG6, HSBP1L1, PIK3IP1, LOC399900, EPRS1, ALKBH1, DUSP12,
KARS1, TSFM, ZDHHC11B, STXBP2, POLE2, MCCC2, TIMM9, KCNQ1, AHCY, LOC100507250, ATP6AP2, LCMT1, DEPDC5, ORC5, JUP, LOC285074, ANKRD49, ZNF274, USP28, HSPA9, LINC00999, TNNC1, TRMT5, MT-TP, ZNF277,
DSG2, MSH4, ARG2, RPGR, ZNF200, LOC729088, SNAI1, ARAF, OARD1, TSEN15, PRORP, TMEM41A, UCHL5, BTF3, TFAM, RANBP17, ICMT, RMND5A, BAG1, POLR3K, POLR1H, PAQR3, ATP2A3, RAG1, DNM1L,
ZNF182, GAN, DIABLO, ADCK1, YARS2, RNF5, BIK, AFTPH, ATP5F1B, ANAPC7, PPIF, POC5, USP45, POU2F1, XPOT, LACTB2, CEP83, ZNF670-ZNF695, EXOSC1, TXNL4B, CMTR2, DPY30, NFKBIE, ATMIN, MRPL21,
KRABD4, TMC8, NT5C3A, GLUD1, CPSF3, POLR1B, TXLNG, PALB2, UTP4, CCT2, GNPTAB, INTS7, CACYBP, TMEM18, BOLA3, RBBP5, UBAP2, GMCL1, SFXN4, RPS12, SWT1, CDKAL1, ISG20L2, MAIP1, YEATS4,
DCPH1, MYO1D, PTP4A1, TUBE1, PPP2R5A, PLCXD2, TBL3, LRRK1, VILL, RPL23A, PPHLN1, LOC100131347, MOSPD1, GID4, NAA10, RRP12, RPS4X, TRPV1, TMEM267, MRPL48, GDE1, CSTF2, RAB3D, DDB1, CHORDC1,
GUF1, LOC286190, REPS1, ZNF81, TARBP1, ATP2B1, SH2D2A, N4BP2, THOC5, FRK, GLA, PPP1CC, USP39, CYBA, TUFM, RAD52, NOS3, MRPL2, CLTA, LINC00630, FABP6, PROX2, PFKFB2, SUCLG1, STOX1,
FIBP, MYLK3, MTHFS, NDUFAB1, SLC7A2, MPHOSPH10, WDR43, PRSS36, NUBPL, PDCD2, LOC390937, PANK1, HSP90AB1, ZBED4, ZNF124, ISCA2, NF1, TRIM39, RPS29, ADPRHL1, TRAPPC2L, CCNC, MED21, VSIR, ATP2A2,
WDR59, RWDD1, EBPL, CCNB3, MRPS18B, FGF11, CREB3L4, C9orf72, RNF43, RMI2, CISD1, KLHL12, AHCTF1, RNF2, LOC100129931, ARL5A, KDM7A, TOMM6, SLC25A5, TERF2, PUS7L, N4BP3, CAMKMT, CCT7, ZFP1,
RC3H1, GPATCH1, NVL, LARP4, NARS2, LRRC8B, RPS27A, C6orf136, DDIT3, TM7SF3, LIN9, IVNS1ABP, JPH3, SMCO4, ATIC, ZFP69, NOPCHAP1, NT5DC1, GALM, ADGRG4, GLRX5, AHSA1, F2RL1, PGAM5, SIRT1,
FGFBP3, ZNF19, MIR1244-1, HS1BP3, LYSET, SNORD4B, ZNHIT3, AMHR2, NGDN, GCH1, ALMS1P1, TMEM186, PNLDC1, CNOT1, RPS5, H2BC8, CCNQ, AURKAP1, NBR2, NDUFA9, PA2G4, CDK16, CENPV, FLOT1, VRK3,
FOXP3, FGD6, ABRACL, GK, RASSF3, MLYCD, TMC6, DLL4, ZBTB2, ZNF785, TMEM150A, CLNS1A, URI1, TMEM147, RPL37, RAB9A, MRPL19, PLCB2, RIOK1, MISO1, TIGD3, ATP6V0A2, FAM234B, HSD17B8, MIPEP,
PSMA3, ATG9B, KLHL35, EEF1AKMT1, STX3, RBM10, LOC100507002, USP15, PPA1, STOML2, NKAP, TMEM183A, UFC1, DNAJB9, ZXDB, APEX2, LBX2, NAA25, PEX5, YWHAEP1, BICDL1, EEF1E1-BLOC1S5, TEFM, PTCD3, FBXO11,
NIP7, MRPS9, SMC6, SEMA4G, LBR, FBXO34, PAK1IP1, B3GALT4, EIF5B, DEF6, CCDC59, MTHFD2, TMEM126B, KLRG1, WDR89, MID1IP1, DUS4L, METTL1, RREB1, ATP7B, MCF2L, BCL2A1, NDUFA12, URB2, PSMB3,
MAP3K15, TRPV4, FCER1G, UBE2I, OXA1L, METAP2, PEX19, EIF4B, SLC4A5, TRMT1L, PLAC8, PTGDR2, PUS10, TBC1D14, DNAJA1, GOT1, POLR2C, NLE1, SSC4D, ZNF552, ST7-OT3, MRPS12, VPS35, HADHB, PAK2,
ZNF670, KCMF1, LTA4H, RGS16, VSIG10L, MAP2K3, WDR74, USP54, PPM1B, PDCD11, GRB7, ZDHHC11, LOC100130093, PACC1, GPN3, GSKIP, BZW2, FCHSD2, CLP1, NAE1, SQLE, SEC24B-AS1, MPZL1, CHEK2, CTH,
VAMP7, ANKRD46, FGD4, BCL7A, NUTF2, CEBPZ, HSPA2, CRYBG2, HCG25, MYO19, DDX21, RILP, ZCCHC7, SPAG17, ZBTB35, MAPK15, CNBD2, DDX1, PIGO, CTC1, METTL18, CCDC73, SERP1, MRM1, NUP37,
SETD6, TMEM254, PLEK2, MTPAP, DDX55, DOC2A, ERCC8, LIAS, GREB1L, USP7, CFL1P1, QRSL1, RPF2, ZNF140, TINCR, LBX2-AS1, USP14, LENG9, PDHA1, WDR45, LSM6, TPST2, TFR2, CGREF1, CEP76,
SCYL3, PLPP6, NFIA, TPSG1, ZNF678, PCBP1, ALG10, ENOX2, DTD2, NDUFA3, MARS1, GLRX2, SYT12, STAT6, GTF3C2, TRUB1, C1QBP, SLC7A6OS, PIM2, THADA, NCOA3, BCOR, ZBTB44, SLC16A14, VWA8,
APOOL, PRIM1, USP3, USP21, PAPOLA, PSMD7, EPM2A, ERMP1, CIAO2B, TMEM51-AS1, HOOK1, PWWP2A, PTPN11, KNOP1, BLOC1S5, XPO1, NUP93, DLK2, MYH16, PTCD1, FAM185A, MIR4721, DDX19A, GHITM, FRAS1,
MED6, GEMIN6, HSPA1L, THEM4, RPP38, FUT4, AGAP6, NDUFS2, WBP11, TCEANC, UTP15, ICMT-DT, METTL8, PIK3C2B, PARG, BYSL, SF3B3, MRPS10, TMED10, PEMT, PRMT5-AS1, CNPY3, APTX, NR2C1, BMP2K,
PAPOLG, LYAR, UBQLN4, CTNNBL1, CHAC2, PREB, DDX39B, BEND3, F11R, RNF125, KCNH2, SINHCAF, MMGT1, LOC257396, B3GALNT2, OBI1, SDHC, DGKE, ZNF674, LOC100506071, RBM3, SLC12A5, ATP6V1G2-DDX39B, SEH1L, TRIT1,
NACA, EEF1E1, RND1, KLHL15, BTNL9, GTPBP10, HDIP1, FGFR4, RPP25, MDH1, MBP, PLAA, UBA2, PTPN2, ZNF674-AS1, CDCP1, COX4I1, DDX19B, LOC100506469, RPAIN, SPATA6L, INTS13, ANXA7, PKD1L3, DNAJC15,
NEB, PPP1R21, GCSH, LOC100129215, KRABD5, SELENOI, GAS5-AS1, THOC2, MPHOSPH6, ZNRF1, TMEM33, PDSS1, TBC1D22B, UQCRC2, GCN1, CNOT2, FTH1P3, CCDC6, DTX4

Set: G120
cell line derived from brain (Klijn et al., Nat. Biotechnol., 2015)
